Transcription factor: ZNF441 (zinc finger protein 441)
Species: Homo sapiens
Database: ChEA3 tissue library, brain
Content: genes co-expressed with the factor in samples of this tissue

Co-expressed genes (300):
RANP5, ZNF502, ZNF189, RP13-488H8.1, ARID5B, RP11-553D4.2, TAGLN2P1, RP11-111F5.6, CTB-20D2.1, SUMO2P16, HSPE1P6, PKD1L3, SPA17, RP11-697E2.6, RBBP6, ANKRD13C, TTLL13, INTS6P1, NUDT4, ZNF23, MARCHF7, HIF1A, GRSF1, RP11-474D14.2, RP3-382I10.7,
TPMTP2, AC006539.3, NUTM2G, DCTN5, OFD1P2Y, RP11-95J11.1, PIGW, TTC3P1, THAP12, DDHD1, TIGD1, CCDC83, RP11-1084A12.1, FITM2, CRHBP, LONP2, RP11-567O18.1, ZCCHC9, RNF17, BPTF, AP000654.5, CAPZA1, MAP4K3, NGF, ZNF57,
MRPS21P8, ATG5, DNTTIP2, SLF2, LIMS3, TRIM13, CTC-260E6.9, SRSF6, FAM185A, INTS6, CFAP69, RPL34P6, UNC5C, AL357140.1, RPL9P3, FPGT, TEX35, SFR1P1, ZIC2, LSM11, CNOT8, FAM13B, NSRP1, NEDD1, MCOLN3,
FAM197Y9, DIMT1, SLC30A7, TPH2, RPAP2, ZNF655, USP41P, SYNC, LSG1, TCP1, RP11-241J12.3, TBC1D23, SNX5, ZNF263, NAA25, ARF6, GOLGB1, ERVW-1, RP11-153M7.3, RP11-472F14.4, RP11-201O14.1, FCGR2B, EFL1P1, LZTFL1, TECRL,
EEF1B2P3, RP11-420K14.2, PARP15, MED13L, RBPJ, RP11-484L7.2, SEC31A, RNF41, GLCCI1, PLOD2, SRSF3, POTEC, PROZ, RP11-77K12.5, UACA, SLC68A2P, TMSB4XP2, SPDYE21, RPL35AP23, DELEC1, RP11-429A20.2, TTC21B, LINC02898, GCSAML, TRAPPC3L,
CATSPERT, BNC2, ZFP62, FNDC3B, WDR73, SPATA6L, WDR12, SSR1, HTN1, RGPD5, CFAP206, FMR1, PRKAB1, RHOT1P3, RP11-368J21.3, ADH4, ORC4, ANKRD36BP2, HTRA4, ZNF391, RNF111, CD55, DPP10, ASTN2, TMEM33,
NPPB, GBP4, RPL23AP58, SPDYE2, LDHAL6CP, ARID1B, TMC2, ZNF670-ZNF695, RP11-529H22.1, TP53BP1, ATOSA, FRK, AC024937.6, REXO1L1P, RP4-635E18.9, RP11-109N23.5, EFCAB6, MCM9, RP11-749H20.3, GADL1, SEC61A2, GALR1, CNOT9, SPMIP11, SREK1,
B3GALNT1P1, SPDYE6, NXNL2, MYOM3, CCDC125, KYNU, MAP1B, TRNT1, POU2AF1, RP11-386I23.1, TMEM212, MIPOL1, GNAQ, DOCK1, ADGRG4, CLEC4E, FABP2, EFHC1, CTD-2554C21.2, AL023806.1, FCRL5, ZNF251, AC012513.4, RP11-420K14.3, SPATA13,
STK38L, CYSLTR1, ARHGAP15, RALGAPA1P1, TCAF2, AK3P3, KCNE4, HMGB1P21, SLC35A1, WDR48, ABCE1, HBP1, SHISA9, CLN5, GGNBP1, LINC00933, ZC3H11D, MAP4K5, RDH16, RNF20, XAF1, AP002962.1, SULT1C5P, PCK1, LMO7DN,
HMGCR, ADAM32, SLC15A2, PCDHA4, PPIL4, CHRM5, CCDC148, OPHN1, CCDC15, ZFYVE16, SCLT1, FILIP1L, FASTKD1, SLFN12L, COLEC11, RPS3AP42, DNM1P51, CEP350, CCDC169, FSIP2, EYS, PTER, CHUK, EFCAB3, PKHD1,
SCART1, POTEH, TP53INP1, KLRD1, WDPCP, TPD52L1, RP11-33B1.1, SULT1B1, PTPRVP, RP11-307A17.2, IGFL4, NAA15, BTF3P12, MORC4, SLC39A11, ZNF69, WHAMMP3, NUP155, CHD1, RALGAPB, FOCAD, SMG1P4, PCMTD1, AKR1B15, LECT2,
PHC3, NDUFAF6, TUB, ZNF518B, WTAP, LILRB4, RP11-139K1.2, WFDC11, CTCFL, ZNF37A, ZNF471, DDAH1, STK31, PTPRC, AQR, DPH6, HECTD1, MCTP2, ABCC9, GNE, C1QTNF9, C1orf56, ABCA9, SRSF10, EGF
